Organism: Homo sapiens
Source: Harmonizome dataset ENCODE Transcription Factor Binding Site Profiles
Set type: transcription factor binding site profile
Association: gene-transcription factor binding site profile associations by binding of transcription factor near transcription start site of gene in cell line
Measurement: transcription factor DNA-binding by ChIP-seq

Genes (2164):
A2ML1, A4GALT, AAA1, AAAS, AADACL4, AADAT, AAK1, AAMDC, AAMP, AAR2, AARS2, AASDHPPT, AASS, AATF, ABCA1, ABCA13, ABCA15P, ABCA17P, ABCA2, ABCA3, ABCA4, ABCB10, ABCB6, ABCB7, ABCB8,
ABCC10, ABCC2, ABCC4, ABCC5, ABCD1, ABCD2, ABCD4, ABCE1, ABCF2, ABHD13, ABHD14A, ABHD14A-ACY1, ABHD14B, ABHD15, ABHD17B, ABHD17C, ABHD18, ABHD3, ABHD4, ABHD5, ABHD6, ABHD8, ABI1, ABI3BP, ABL1,
ABL2, ABLIM3, ABR, ABT1, ABTB2, ABTB3, ACAA1, ACAD10, ACAD11, ACAD8, ACAD9, ACADVL, ACAN, ACAP2, ACAP3, ACAT1, ACBD4, ACBD5, ACBD6, ACBD7, ACCS, ACD, ACER2, ACER3, ACHE,
ACIN1, ACKR3, ACLY, ACO1, ACOT1, ACOT11, ACOT13, ACOT2, ACOT4, ACOT7, ACOX1, ACOX3, ACP1, ACP2, ACP3, ACP6, ACRV1, ACSF2, ACSL3, ACSL4, ACSL6, ACSM1, ACSS2, ACSS3, ACTA2,
ACTB, ACTC1, ACTG1, ACTL10, ACTL6A, ACTL8, ACTMAP, ACTN1, ACTR1A, ACTR1B, ACTR3, ACTR3B, ACTR6, ACTR8, ACVR1, ACVR1C, ACVR2A, ACY1, ACY3, ACYP1, ACYP2, ADAM10, ADAM12, ADAM15, ADAM17,
ADAM19, ADAM23, ADAM30, ADAM32, ADAM33, ADAM7, ADAM8, ADAM9, ADAMTS1, ADAMTS10, ADAMTS12, ADAMTS14, ADAMTS15, ADAMTS16, ADAMTS17, ADAMTS19, ADAMTS2, ADAMTS3, ADAMTS4, ADAMTS5, ADAMTS6, ADAMTS7, ADAMTS8, ADAMTS9, ADAMTS9-AS2,
ADAMTSL1, ADAMTSL2, ADAMTSL4, ADAMTSL5, ADAP2, ADAR, ADAT2, ADAT3, ADCK1, ADCK5, ADCY1, ADCY2, ADCY4, ADD1, ADD2, ADGRA3, ADGRB2, ADGRE5, ADGRF3, ADGRG3, ADH1B, ADH5, ADHFE1, ADIRF, ADISSP,
ADK, ADM, ADM5, ADNP, ADORA1, ADORA2B, ADPGK, ADPRH, ADPRHL1, ADPRM, ADPRS, ADRA1B, ADRA1D, ADRA2A, ADRA2B, ADRA2C, ADRB2, ADRB3, ADRM1, ADSL, ADSS1, ADSS2, AEBP1, AEBP2, AFAP1,
AFF1, AFG3L2, AFMID, AFP, AFTPH, AGA, AGAP1, AGAP11, AGAP3, AGBL1, AGBL3, AGBL5, AGER, AGFG1, AGFG2, AGGF1, AGMAT, AGMO, AGO1, AGO2, AGPAT5, AGPS, AGRN, AGTPBP1, AGXT2,
AHCY, AHCYL1, AHCYL2, AHNAK, AHNAK2, AHSA1, AHSG, AIDA, AIF1L, AIG1, AIMP1, AIP, AIPL1, AIRIM, AJAP1, AJM1, AJUBA, AK2, AK3, AK4, AK5, AK9, AKAP1, AKAP11, AKAP19,
AKAP5, AKAP8, AKAP8L, AKAP9, AKIRIN2, AKNA, AKR1A1, AKR1B1, AKR1B15, AKR1C2, AKR7A2P1, AKT1, AKT2, ALAD, ALAS1, ALCAM, ALDH16A1, ALDH18A1, ALDH1A2, ALDH1B1, ALDH1L2, ALDH3A2, ALDH3B1, ALDH4A1, ALDH6A1,
ALDH7A1, ALDH8A1, ALDH9A1, ALDOC, ALG1, ALG10, ALG10B, ALG11, ALG13, ALG1L1P, ALG2, ALG3, ALG5, ALG8, ALG9, ALK, ALKBH1, ALKBH2, ALKBH3, ALKBH4, ALKBH5, ALKBH8, ALMS1, ALOX12P2, ALOXE3,
ALPK3, ALPL, ALS2, ALS2CL, ALX1, AMACR, AMBP, AMDHD1, AMDHD2, AMER1, AMFR, AMIGO2, AMIGO3, AMOTL1, AMPD3, AMZ1, ANAPC10, ANAPC15, ANAPC2, ANAPC4, ANAPC5, ANAPC7, ANG, ANGEL1, ANGPT1,
ANGPT2, ANGPTL1, ANGPTL2, ANGPTL4, ANGPTL5, ANK2, ANKAR, ANKFY1, ANKH, ANKHD1, ANKHD1-EIF4EBP3, ANKIB1, ANKLE1, ANKLE2, ANKMY1, ANKRA2, ANKRD1, ANKRD10, ANKRD11, ANKRD13B, ANKRD13C, ANKRD13D, ANKRD17, ANKRD18A, ANKRD18B,
ANKRD18DP, ANKRD19P, ANKRD2, ANKRD20A2P, ANKRD20A3P, ANKRD20A4P, ANKRD20A5P, ANKRD22, ANKRD26P1, ANKRD29, ANKRD31, ANKRD34A, ANKRD36, ANKRD36B, ANKRD36BP1, ANKRD37, ANKRD39, ANKRD40, ANKRD42, ANKRD44, ANKRD46, ANKRD49, ANKRD50, ANKRD52, ANKRD53,
ANKRD54, ANKRD6, ANKRD63, ANKRD9, ANKS6, ANLN, ANO3, ANO6, ANO9, ANP32B, ANTXR1, ANTXR2, ANXA1, ANXA11, ANXA2, ANXA2P2, ANXA2R, ANXA3, ANXA4, ANXA5, ANXA6, ANXA7, AOC2, AOC3, AOPEP,
AOX1, AP1AR, AP1G1, AP1G2, AP1S2, AP1S3, AP2A1, AP2A2, AP2B1, AP2M1, AP3B1, AP3M1, AP3M2, AP3S2, AP4B1, AP4E1, AP4S1, AP5M1, AP5S1, APAF1, APBA1, APBA3, APBB1, APBB1IP, APBB2,
APEX1, APEX2, APH1B, API5, APLF, APLN, APLP2, APMAP, APOA1, APOA5, APOB, APOBEC1, APOBEC3B, APOE, APOL2, APOL5, APOL6, APOM, APOO, APP, APPL2, APRT, AQP1, AQP11, AQP3,
AQP6, AQP7, AQR, ARAF, ARAP1, ARCN1, AREL1, ARF1, ARF4, ARF5, ARF6, ARFGAP1, ARFGAP2, ARFGEF2, ARFIP1, ARFIP2, ARFRP1, ARG2, ARGLU1, ARHGAP1, ARHGAP10, ARHGAP11B, ARHGAP12, ARHGAP17, ARHGAP18,
ARHGAP19, ARHGAP19-SLIT1, ARHGAP20, ARHGAP21, ARHGAP22, ARHGAP24, ARHGAP26, ARHGAP27, ARHGAP29, ARHGAP35, ARHGAP4, ARHGAP40, ARHGAP42, ARHGAP5, ARHGAP5-AS1, ARHGAP6, ARHGDIA, ARHGEF10L, ARHGEF12, ARHGEF16, ARHGEF17, ARHGEF2, ARHGEF26-AS1, ARHGEF3, ARHGEF39,
ARHGEF40, ARHGEF9, ARID1A, ARID1B, ARID2, ARID3B, ARID4A, ARID4B, ARID5A, ARID5B, ARIH1, ARIH2, ARIH2OS, ARK2N, ARL10, ARL15, ARL2, ARL2-SNX15, ARL2BP, ARL3, ARL4A, ARL4C, ARL5A, ARL5B, ARL5C,
ARL6, ARL6IP1, ARL6IP5, ARL6IP6, ARL8B, ARMC10, ARMC12, ARMC2, ARMC5, ARMC9, ARMCX5, ARMCX5-GPRASP2, ARMCX6, ARMH1, ARMH3, ARMH4, ARPC1A, ARPC2, ARPC3, ARPC5, ARPC5L, ARPP19, ARRB1, ARRB2, ARRDC1-AS1,
ARRDC3, ARSA, ARSB, ARSI, ARSJ, ARSK, ART4, ARTN, ARV1, AS3MT, ASAH1, ASAP1, ASAP1-IT1, ASAP2, ASAP3, ASB1, ASB13, ASB16, ASB2, ASB3, ASB6, ASB8, ASB9P1, ASCC2, ASCL2,
ASF1A, ASF1B, ASGR1, ASIC1, ASNS, ASNSD1, ASPA, ASPHD1, ASPN, ASRGL1, ASTE1, ASTL, ATAD1, ATAD2, ATAD2B, ATE1, ATF1, ATF4, ATF6, ATF7IP, ATG101, ATG13, ATG16L1, ATG16L2, ATG2A,
ATG3, ATG4A, ATG4B, ATG4C, ATG4D, ATG5, ATG7, ATL1, ATL2, ATL3, ATM, ATMIN, ATN1, ATOH7, ATOH8, ATOX1, ATP10A, ATP10D, ATP11A, ATP11B, ATP12A, ATP13A1, ATP1A1, ATP1B3, ATP2A2,
ATP2B4, ATP5F1A, ATP5F1C, ATP5F1D, ATP5F1E, ATP5MC2, ATP5MC3, ATP5ME, ATP5MF, ATP5MF-PTCD1, ATP5MG, ATP5MJ, ATP5PD, ATP5PF, ATP6V0A1, ATP6V0B, ATP6V0C, ATP6V0CP3, ATP6V0D1, ATP6V0E1, ATP6V0E2, ATP6V1A, ATP6V1C1, ATP6V1D, ATP6V1E1,
ATP6V1F, ATP6V1G1, ATP6V1G2, ATP6V1H, ATP7A, ATP7B, ATP8A1, ATP8B1, ATP8B2, ATP8B3, ATP8B5P, ATP9A, ATPAF2, ATRAID, ATXN1, ATXN1L, ATXN2, ATXN2L, ATXN3, ATXN7L1, ATXN7L3, ATXN7L3B, AUH, AUNIP, AUP1,
AURKA, AURKAIP1, AURKB, AVIL, AVPI1, AVPR1A, AXDND1, AXIN1, AXIN2, AZGP1, AZGP1P1, AZI2, AZIN1, B2M, B3GALNT1, B3GALNT2, B3GALT4, B3GALT6, B3GAT2, B3GLCT, B3GNT1, B3GNT2, B3GNT5, B3GNT7, B3GNT8,
B3GNT9, B4GALNT1, B4GALT1, B4GALT2, B4GALT3, B4GALT4, B4GALT6, B4GALT7, B9D2, BABAM2, BACC1, BACE1, BACE2, BACH2, BAD, BAG1, BAG2, BAG3, BAGE, BAGE2, BAGE3, BAGE4, BAGE5, BAIAP2L1, BAK1,
BAMBI, BANF1, BANK1, BANP, BAP1, BARX2, BASP1, BATF2, BATF3, BAZ1A, BAZ2A, BAZ2B, BBC3, BBIP1, BBOX1, BBS1, BBS10, BBS12, BBS2, BBS4, BBS5, BBS9, BCAM, BCAP29, BCAP31,
BCAR3, BCAS4, BCAT1, BCCIP, BCDIN3D, BCHE, BCKDHA, BCKDHB, BCL10, BCL11A, BCL11B, BCL2, BCL2A1, BCL2L1, BCL2L10, BCL2L12, BCL2L13, BCL2L14, BCL6B, BCL7C, BCL9, BCLAF1, BCLAF3, BCO2, BCOR,
BCR, BCRP2, BCS1L, BDH2, BDKRB1, BDKRB2, BDNF, BDNF-AS, BDP1, BECN1, BEND3, BEND6, BEST4, BET1, BEX5, BFSP1, BFSP2, BGN, BHLHE40, BHLHE41, BHMT, BHMT2, BICC1, BICD1, BICD2,
BICDL1, BICDL2, BICDL3P, BIK, BIN1, BIN3, BIRC2, BIRC3, BIRC7, BIVM, BKGD, BLCAP, BLID, BLM, BLOC1S3, BLOC1S4, BLOC1S5, BLOC1S5-TXNDC5, BLOC1S6, BLVRB, BLZF1, BMAL1, BMF, BMP1, BMP2K,
BMP4, BMP5, BMPER, BMPR1A, BMPR2, BNC1, BNC2, BNIP1, BNIP2, BNIP3, BNIP3L, BOC, BOD1, BOD1L1, BOLA3, BOLA3-DT, BOLL, BORCS6, BPGM, BPI, BPIFA2, BPTF, BRAF, BRAP, BRAT1,
BRCA1, BRCA2, BRD4, BRD7, BRD8, BRF2, BRIX1, BRK1, BRMS1, BRMS1L, BROX, BRPF1, BRPF3, BRS3, BRWD1, BRWD1-AS1, BRWD3, BSDC1, BSPRY, BTBD1, BTBD10, BTBD17, BTBD18, BTBD19, BTBD7,
BTBD9, BTC, BTD, BTF3, BTG1, BTG2, BTG3, BTG4, BTN2A1, BTN2A3P, BUB1B, BUB3, BUD13, BYSL, BZW1, C10orf90, C11orf16, C11orf24, C11orf58, C11orf71, C11orf86, C12orf42, C12orf43, C12orf56, C12orf57,
C12orf60, C12orf71, C14orf119, C14orf132, C14orf39, C15orf40, C15orf61, C16orf86, C16orf95, C17orf100, C17orf58, C17orf67, C17orf75, C18orf54, C19orf12, C19orf44, C19orf53, C19orf73, C1D, C1GALT1, C1orf115, C1orf141, C1orf174, C1orf21, C1orf220,
C1orf35, C1orf50, C1orf52, C1orf54, C1orf56, C1QB, C1QBP, C1QC, C1QL1, C1QL3, C1QL4, C1QTNF1, C1QTNF2, C1QTNF3, C1QTNF5, C1R, C1RL, C1RL-AS1, C1S, C20orf203, C20orf96, C21orf58, C21orf91, C22orf23, C22orf31,
C22orf46P, C2CD2, C2CD3, C2CD4A, C2CD5, C2orf42, C2orf66, C2orf76, C2orf81, C3orf18, C3orf36, C3orf38, C3orf49, C3orf80, C4orf33, C4orf36, C4orf46, C4orf51, C5orf15, C5orf22, C5orf34, C6orf120, C6orf141, C6orf62, C6orf89,
C7orf57, C8G, C8orf34, C8orf44, C8orf44-SGK3, C8orf48, C8orf82, C9orf163, C9orf40, C9orf43, C9orf50, C9orf72, C9orf78, C9orf85, CA11, CA12, CA13, CA14, CA2, CA5BP1, CAAP1, CAB39, CAB39L, CABIN1, CABLES1,
CABLES2, CACHD1, CACNA1A, CACNA1C, CACNA1S, CACNA2D1, CACNB1, CACNB3, CACNG7, CACYBP, CAD, CADM1, CADPS, CADPS2, CAGE1, CALB2, CALCB, CALCOCO1, CALCOCO2, CALCRL, CALD1, CALHM2, CALM1, CALM2, CALR,
CALR3, CALU, CAMK1D, CAMK1G, CAMK2D, CAMK2N1, CAMK4, CAMKMT, CAMLG, CAMTA1, CAMTA2, CAND1, CANX, CAPG, CAPN1, CAPN10, CAPN15, CAPN3, CAPN5, CAPN7, CAPRIN1, CAPRIN2, CAPS, CAPSL, CAPZA2,
CAPZB, CARD6, CARD8, CARD9, CARF, CARHSP1, CARINH, CARM1, CARNMT1, CARS1, CARS2, CASC2, CASD1, CASK, CASKIN1, CASKIN2, CASP10, CASP2, CASP3, CASP4, CASP6, CASP7, CASP8, CASP9, CAST,
CATIP, CATSPER4, CATSPERD, CATSPERG, CATSPERT, CAV1, CBFB, CBL, CBLB, CBLL1, CBLN2, CBLN3, CBR1, CBR4, CBS, CBX2, CBX3, CBX3P2, CBX4, CBX5, CBX7, CBX8, CBY3, CC2D1B, CC2D2A,
CC2D2B, CCBE1, CCDC102A, CCDC106, CCDC107, CCDC110, CCDC112, CCDC117, CCDC121, CCDC122, CCDC124, CCDC127, CCDC134, CCDC142, CCDC144A, CCDC144BP, CCDC144CP, CCDC144NL, CCDC148, CCDC149, CCDC15, CCDC150, CCDC157, CCDC159, CCDC163,
CCDC169, CCDC169-SOHLH2, CCDC171, CCDC174, CCDC175, CCDC178, CCDC18, CCDC180, CCDC184, CCDC28B, CCDC34, CCDC38, CCDC39, CCDC42, CCDC43, CCDC47, CCDC50, CCDC59, CCDC6, CCDC63, CCDC66, CCDC69, CCDC7, CCDC71L, CCDC73,
CCDC77, CCDC78, CCDC80, CCDC82, CCDC83, CCDC85A, CCDC85B, CCDC87, CCDC88A, CCDC88B, CCDC88C, CCDC90B, CCDC97, CCDC9B, CCER1, CCL1, CCL27, CCN1, CCN2, CCNA1, CCNA2, CCNB1IP1, CCNB2, CCNC, CCND1,
CCNDBP1, CCNE2, CCNF, CCNH, CCNI2, CCNK, CCNL1, CCNL2, CCNO, CCNP, CCNT1, CCNT2, CCP110, CCPG1, CCR1, CCR10, CCR5, CCR7, CCRL2, CCS, CCSER2, CCT2, CCT3, CCT4, CCT6A,
CCT6A2P, CCT6B, CCT7, CCZ1, CCZ1B, CD109, CD14, CD160, CD164, CD209, CD22, CD274, CD276, CD2AP, CD2BP2, CD300LB, CD300LG, CD36, CD38, CD44, CD47, CD55, CD58, CD59, CD6,
CD63, CD72, CD80, CD82, CD83, CD8A, CD99P1, CDA, CDADC1, CDAN1, CDC123, CDC14A, CDC14B, CDC20, CDC20B, CDC23, CDC25B, CDC25C, CDC26, CDC27, CDC34, CDC37, CDC37L1, CDC40, CDC42,
CDC42BPA, CDC42BPB, CDC42BPG, CDC42EP1, CDC42EP2, CDC42EP3, CDC42EP4, CDC42SE1, CDC42SE2, CDC45, CDC6, CDC7, CDC73, CDCA3, CDCA4, CDCA7L, CDCA8, CDH11, CDH13, CDH22, CDH23, CDH24, CDH4, CDHR2, CDIN1,
CDIP1, CDIPT, CDK13, CDK14, CDK16, CDK17, CDK20, CDK2AP1, CDK2AP2, CDK3, CDK5RAP1, CDK5RAP3, CDK6, CDK8, CDK9, CDKL1, CDKL4, CDKN1B, CDKN1C, CDKN2A, CDKN2A-AS1, CDKN2AIP, CDKN2B, CDKN2B-AS1, CDKN2C,
CDKN3, CDNF, CDO1, CDON, CDPF1, CDR2, CDR2L, CDRT15P3, CDRT4, CDS1, CDS2, CDV3, CDX1, CDYL2, CEACAM1, CEACAM3, CEACAM5, CEACAM6, CEACAM8, CEBPA, CEBPB, CEBPD, CEBPE, CEBPG, CEBPZ,
CELF1, CELF3, CELF5, CELSR1, CELSR3, CEMIP, CEMP1, CENATAC, CENPA, CENPB, CENPC, CENPE, CENPF, CENPH, CENPI, CENPL, CENPM, CENPN, CENPO, CENPP, CENPS, CENPS-CORT, CENPT, CENPU, CENPW,
CEP104, CEP120, CEP126, CEP128, CEP135, CEP15, CEP152, CEP162, CEP170, CEP19, CEP350, CEP44, CEP57, CEP57L1, CEP68, CEP70, CEP85, CEP95, CER1, CERCAM, CERK, CERS1, CES1, CES3, CES4A,
CETN2, CETN3, CETN4P, CFAP119, CFAP126, CFAP157, CFAP161, CFAP184, CFAP206, CFAP210, CFAP276, CFAP299, CFAP410, CFAP418, CFAP52, CFAP53, CFAP58, CFAP61, CFAP68, CFAP69, CFAP77, CFAP90, CFAP95, CFAP97, CFAP97D1,
CFDP1, CFL1, CFL1P1, CFL2, CFLAR, CFLAR-AS1, CFTR, CGB1, CGB2, CGB7, CGGBP1, CGNL1, CGRRF1, CH25H, CHAC1, CHAC2, CHAF1A, CHAMP1, CHCHD10, CHCHD4, CHCHD5, CHCHD6, CHCT1, CHD1L, CHD2,
CHD4, CHD8, CHD9, CHDH, CHEK1, CHEK2, CHFR, CHIC1, CHIC2, CHLSN, CHMP1B, CHMP2A, CHMP2B, CHMP4A, CHMP4B, CHMP5, CHMP6, CHP1, CHPF, CHPT1, CHRAC1, CHRM1, CHRM5, CHRNA5, CHRNA7,
CHRND, CHRNE, CHST11, CHST12, CHST13, CHST15, CHST2, CHST7, CHSY1, CHSY3, CHTOP, CHUK, CIAO1, CIAPIN1, CIART, CIB1, CIB2, CIC, CIDEB, CIITA, CILP, CIMIP5, CIMIP6, CIRBP, CIRBP-AS1,
CIROZ, CIRSR, CISD3, CISH, CITED2, CITED4, CIZ1, CKAP2, CKB, CKLF, CKLF-CMTM1, CKS1B, CKS2, CLASP2, CLASRP, CLCF1, CLCN2, CLCN3, CLCN6, CLDN1, CLDN11, CLDN2, CLDN23, CLDN3, CLDN4,
CLDN6, CLDN9, CLEC11A, CLEC12B, CLEC14A, CLEC2A, CLGN, CLIC4, CLIC6, CLIP1, CLK1, CLMB, CLMP, CLN3, CLN6, CLOCK, CLP1, CLPB, CLPTM1, CLPTM1L, CLPX, CLSPN, CLSTN2, CLTA, CLTB,
CLU, CLUHP3, CLUL1, CLYBL, CMAHP, CMC2, CMIP, CMKLR1, CMPK1, CMPK2, CMSS1, CMTM2, CMTM3, CMTM4, CMTM8, CMTR1, CNBP, CNDP2, CNEP1R1, CNGA4, CNIH1, CNIH3, CNIH4, CNKSR3, CNN3,
CNNM1, CNNM2, CNNM3, CNNM4, CNOT10, CNOT11, CNOT2, CNOT3, CNOT4, CNOT6L, CNOT7, CNOT8, CNPPD1, CNPY1, CNPY2, CNPY3, CNPY4, CNRIP1, CNTD1, CNTF, CNTFR, CNTN5, CNTNAP1, CNTNAP4, CNTROB,
COA1, COA3, COA5, COBLL1, COG1, COG2, COG3, COG5, COG6, COG8, COIL, COL12A1, COL13A1, COL14A1, COL15A1, COL16A1, COL19A1, COL1A1, COL1A2, COL20A1, COL21A1, COL23A1, COL26A1, COL27A1, COL4A1,
COL4A2, COL5A1, COL5A2, COL5A3, COL6A1, COL6A2, COL6A3, COL6A4P1, COL8A1, COL8A2, COL9A2, COLCA1, COLEC12, COLGALT1, COMMD10, COMMD2, COMMD5, COMMD6, COMMD7, COMMD8, COMMD9, COMT, COMTD1, COPA, COPB1,
COPE, COPRS, COPS2, COPS3, COPS4, COPS5, COPS7B, COPS8, COPZ1, COPZ2, COQ10A, COQ10B, COQ2, COQ4, COQ5, COQ6, COQ8A, COQ9, CORIN, CORO1C, CORO2A, CORO2B, CORO7, CORO7-PAM16, COTL1,
COX11, COX14, COX15, COX16, COX17, COX18, COX20, COX4I1, COX6A1, COX6B2, COX6C, COX7A2L, COX7B, COX8A, COXFA4L3, CPA1, CPA3, CPA4, CPAP, CPB2, CPE, CPEB1, CPEB2, CPEB3, CPEB4,
CPED1, CPLANE1, CPLX4, CPN1, CPN2, CPNE1, CPNE2, CPNE3, CPNE4, CPNE7, CPNE8, CPPED1, CPQ, CPS1-IT1, CPSF1, CPSF2, CPSF3, CPSF6, CPSF7, CPT1B, CPT1C, CPXM2, CPZ, CR2, CRABP2,
CRACR2A, CRADD, CRAT, CRB2, CRBN, CRCP, CREB1, CREB3, CREB3L1, CREB3L2, CREB3L4, CREB5, CREBBP, CREBRF, CREBZF, CREG1, CREG2, CRELD1, CREM, CRH, CRIM1, CRIP1, CRIP3, CRIPT, CRISP1,
CRISPLD2, CRK, CRKL, CRLF3, CRNDE, CROCC, CROCCP2, CROT, CRTAM, CRTAP, CRTC3, CRY1, CRY2, CRYBA1, CRYBB2P1, CRYBG1, CRYM, CRYZ, CSAD, CSDE1, CSE1L, CSF1R, CSF3, CSGALNACT2, CSHL1,
CSK, CSMD3, CSNK1A1, CSNK1A1P1, CSNK1G1, CSNK1G2, CSNK2A2, CSPP1, CSRNP1, CSRNP3, CSRP1, CSRP2, CST9, CSTF1, CSTF2, CSTF2T, CSTF3, CT45A1, CT45A6, CT62, CT83, CTBP1, CTBP1-DT, CTBP2, CTBS,
CTCF, CTDNEP1, CTDP1, CTDSPL, CTDSPL2, CTH, CTHRC1, CTIF, CTNNA1, CTNNA3, CTNNB1, CTNND1, CTPS1, CTPS2, CTR9, CTRB1, CTRL, CTSA, CTSB, CTSC, CTSK, CTSL, CTSO, CTTNBP2, CTTNBP2NL,
CTU1, CTXN1, CUBN, CUEDC2, CUL3, CUL4A, CUL5, CUTA, CUTC, CUX1, CWC15, CWC25, CWC27, CWF19L2, CXADR, CXCL1, CXCL10, CXCL12, CXCL2, CXCL3, CXCL5, CXCR1, CXCR2, CXCR4, CXCR5,
CXorf58, CXorf66, CXXC1, CXXC5, CYB561, CYB561D1, CYB5A, CYB5B, CYB5D1, CYB5D2, CYB5R1, CYB5R3, CYB5R4, CYB5R5, CYBRD1, CYC1, CYCS, CYCSP52, CYFIP1, CYFIP2, CYLD, CYP1B1, CYP20A1, CYP26A1, CYP26C1,
CYP27B1, CYP2A6, CYP2R1, CYP39A1, CYP3A7, CYP46A1, CYP4V2, CYP51A1, CYREN, CYSTM1, CYTH3, CYTL1, D2HGDH, DAAM1, DAAM2, DAB1, DAB2, DAB2IP, DACT1, DACT3, DAD1, DAGLA, DAGLB, DALRD3, DAOA,
DAOA-AS1, DAPK1, DAPK2, DAPK3, DARS2, DAZAP1, DAZAP2, DBF4, DBI, DBIL5P, DBN1, DBNDD1, DBNL, DBP, DCAF10, DCAF11, DCAF12, DCAF13, DCAF15, DCAF16, DCAF17, DCAF5, DCAF6, DCBLD2, DCC,
DCDC1, DCDC2B, DCK, DCLK2, DCLK3, DCLRE1A, DCLRE1B, DCLRE1C, DCP1B, DCP2, DCPH1, DCTD, DCTN1, DCTN2, DCTN3, DCTN4, DCTN6, DCTPP1, DCUN1D2, DCUN1D3, DCUN1D4, DCXR, DDAH1, DDAH2, DDB1,
DDB2, DDHD1, DDHD2, DDI2, DDIAS, DDIT3, DDIT4, DDOST, DDR2, DDX1, DDX10, DDX11, DDX11L10, DDX11L2, DDX17, DDX18, DDX19A, DDX19B, DDX20, DDX21, DDX23, DDX24, DDX27, DDX31, DDX39A,
DDX39B, DDX3X, DDX41, DDX42, DDX46, DDX47, DDX49, DDX5, DDX50, DDX55, DDX6, DDX60, DDX60L, DEAF1, DECR1, DECR2, DEDD, DEF6, DEF8, DEFB121, DEFB123, DEFB129, DEFB132, DEK, DELEC1,
DEMA1, DENND1A, DENND1B, DENND1C, DENND2C, DENND3, DENND4B, DENND5A, DENND6A, DENND6B, DENR, DEPDC1B, DEPDC5, DEPP1, DEPTOR, DERL1, DERL2, DESI1, DESI2, DET1, DFFB, DGAT1, DGAT2, DGCR11, DGCR2,
DGCR6, DGCR8, DGKA, DGKD, DGKE, DGKH, DGLUCY, DHFR, DHFR2, DHODH, DHRS1, DHRS12, DHRS13, DHRS4, DHRS4-AS1, DHRS4L1, DHRS7, DHRS7B, DHTKD1, DHX15, DHX29, DHX34, DHX35, DHX36, DHX8,
DHX9, DIAPH1, DIAPH2, DICER1, DIPK2A, DMAC2, DMAC2L, DNAAF19, DNAAF9, DNAI7, DOCK8-AS1, DRC12, DRC2, EMSY, EOLA2, EPCIP-AS1, ESS2, FAAP100, FAAP20, FAM194C, FAM241A, FAM241B, FIMP1, FIRRM, FMC1,
FYB2, GOLM2, GON7, GPAT4, GRK2, HAPSTR1, HDHD5, HDHD5-AS1, HOATZ, HROB, IFT38, IFTAP, IL40, INAVA, INTS15, IRX2-DT, KCNJ5-AS1, KICS2, KYAT1, LCOR, LIAT1, LINC01621, LINC02210, LINC02694, LINC02817,
LINC02870, LINC02872, LINC02875, LINC02908, LINC02913, LINC03040, LINC03042, LRTM3, MACIR, MAIP1, MAPDA, MCUB, MEIOC, MIR1915HG, MIR646HG, MISO1, MIX23, MTNAP1, MTRES1, MTRFR, MYG1, NAXD, NCBP3, NKAPD1, NOPCHAP1,
ODAD1, ODAD3, ODAPH, ODR4, PALM2AKAP2, PCARE, PCOTH, PEX39, PGCKA1, PIERCE1, PJVK, PKD1L1-AS1, POLR1G, POPDC1, POPDC1-AS1, POU2AF3, PRMT2IP, PRXL2C, RAB5IF, RBIS, REX1BD, RIGI, RMC1, RRM2, RTRAF,
SAXO5, SGF29, SLIRP-OT1, SMIM29, SNHG32, SPACDR, SPMIP4, STEEP1, STMP1, STUM, TEDC1, TEKTIP1, TEX55, TLE5, TMEM121B, TMEM250, TMEM266, TMEM267, TMEM268, TRAPPC14, TRIR, TRMO, TSLIG2, TSPOAP1, UQCC4,
UQCC6, VMA22, VPS35L, VPS50, VSIR, VXN, WASHC3, WHRN, XTBD1, YJU2, ZC3H11D, ZFTA, ZFTRAF1, ZNF22-AS1

Gene list: CTCF_fibroblast of dermis_hg19_1
